microRNA set: negative regulation of fat cell differentiation (GO:0045599)
Species: Rattus norvegicus
Database: miEAA, GO Annotations mature

microRNAs (1):
rno-miR-27a-3p
